Organism: Nakaseomyces glabratus CBS 138
Source: Gene Ontology annotations
Aspect: molecular function
Evidence codes: IEA electronic annotation

Genes annotated directly (2):
- ERG26 (sterol-4-alpha-carboxylate 3-dehydrogenase (decarboxylating)): enables, IEA
- GRE2(B) (SDR family oxidoreductase): enables, IEA

GO term: 3-beta-hydroxy-Delta5-steroid dehydrogenase (NAD+) activity
Catalysis of the reaction: a 3-beta-hydroxy-Delta(5)-steroid + NAD+ = a 3-oxo-Delta(5)-steroid + NADH + H+. Also acts on on 3-beta-hydroxypregn-5-en-20-one to form progesterone.
Identifier: GO:0003854
Synonyms: 3-beta-hydroxy-D5-steroid dehydrogenase activity
Parent terms: is a steroid dehydrogenase activity, acting on the CH-OH group of donors, NAD or NADP as acceptor
